# MP_ABNORMAL_ASSOCIATIVE_LEARNING

Organism: Mus musculus
Source: MSigDB 2026.2.Mm, Mammalian Phenotype Ontology

anomaly in the ability to change the frequency or form of a behavior as a result of the influence of the environment

Members (386):
Pde4b, Git1, Arid1b, Insyn1, Tasor, Zfp804a, Itm2b, Drd2, Atp6v1b2, Vdac3, Trpv1, Dcx, Grm5, Hmbox1, Nfix, Eif4g1, Uhrf2, Tmem132e, Kcnt2, Prkacb, Psen1, Actmap, Prkcg, Gdi1, Mecp2,
Syt4, Sp4, Slc6a1, Kcne1, Klf9, Cacna1b, Tspan7, Gabrd, Cdc14b, Sipa1l1, Camk2a, Copz1, Tsc2, Caskin1, Gpr88, Aadacl4, Fzr1, Plaat5, Nos3, Itsn1, Pald1, Gabra1, Ms4a4a, Myo5a, Ctnna2,
Vgf, Gmppa, Ctsa, Cbarp, Cbx5, Lgals3, Per2, Map2, Htr2c, Arx, Hcn1, Kctd12, Pomk, Nr2f1, Arsa, Tmtc2, Pogz, Tmod2, Atxn1, Eef1d, Tamalin, Otc, Mmp9, Carf, Gabra2,
Gm2a, Nacc1, Ube2a, App, Cacna1c, Pgap4, Tulp4, Dnmt3a, Ppp1r1b, Shisa7, Ctnnb1, Rasgrf1, Tmem225, Camk2b, Gtf2ird1, Pak5, Ythdf1, Gabrb1, Fxyd6, Eps8l2, Galr2, Ppp4c, Slc25a18, Cartpt, Ncf1,
Vrk3, Adcyap1r1, Npas2, Crbn, Tcf4, Slc17a6, Kalrn, Idnk, Kdm5c, Mapt, Zdhhc5, P2rx5, Ftsj1, Plppr5, Ankfn1, Tubg1, Clip2, Nexmif, Babam1, Chrna4, Hspa4, Wwc1, Omd, Gatad2b, Ubl7,
Cacna2d1, Lrp8, Eif4h, Slc8a2, Gabbr2, Gabbr1, Slc10a5, Hdac4, Phf8, Nab2, Htr1b, Ccl3, C3, Slc9a5, Acss2, Nrgn, Rai1, Stx1a, Lepr, Oprl1, Grm7, Nsg2, Fyn, Tnc, Fzd3,
Rnf19a, Arc, Frrs1l, Marchf3, Scn1a, Kcnma1, Ehmt1, Adarb2, Asb7, Ptchd1, Rin1, Npsr1, Ubqln4, Rab19, Rgs4, Grn, Grm1, Prex1, Tacr1, Plat, Pde10a, Aak1, Limk1, Lypd1, Chrna2,
Dtnbp1, Slitrk2, Ptprz1, Chrm3, Nrg3, Cul4a, Ppp1r9b, Cd47, Kmt2d, Nlk, Mchr1, Camk4, Arsg, Ryr3, St3gal4, Nr4a2, Uggt1, Pak3, Drd1, Lpar5, Rab39b, Tmem35a, Timp2, Sla2, Amdhd2,
Lrrtm1, Cacnb3, Camkk1, Asic1, Clptm1, Kcnab2, Bbs4, Ptpn4, Gmfb, Lhx8, Esr2, Thra, Cdh2, Rps23rg1, Nps, Cyfip1, Ptprg, Myt1l, Sox2, Th, Tsx, Gpr139, Wfs1, Il33, Atrx,
Eif2ak4, Epha6, Atad2b, Kif17, Slc2a1, Efna3, Auts2, Vdac1, St8sia2, Ppp1r14c, Npr2, Tbr1, Kcnip3, Fuca1, Ube3a, Cnr1, Sorbs2, Ksr1, Thop1, Gpr6, Il2ra, Drd3, C1ql3, Pdyn, Dipk1c,
Syngap1, Kif4, Dele1, Apbb1, Zic2, Bace1, Fmr1, Ghr, Taok2, Gprin3, Doc2a, Gpr85, Prkcb, Adra1b, Emd, Matr3, Penk, Nrn1, Prlhr, Hdac2, Ccr2, Pgbd5, Gria1, Ccdc88a, Tent5a,
Oprk1, Ccr5, Camkmt, Cacng8, Pomc, Disc1, Ntm, Eif4ebp2, Septin14, Shank3, Homer2, Fabp7, Grid2, Tmem108, Zfyve27, Add2, Esr1, Abi2, Rps6ka3, Kif21b, Slitrk4, Prrt2, Gabrb3, Grik2, Gabra5,
Mapk3, Creb1, Kcnt1, Kctd16, Nlgn2, Mapk1, Rps6ka5, Bdnf, Fez1, Ctnnd2, Ap4e1, G2e3, Grin2a, Rnf103, Nbea, Cpeb3, Fgf13, Grin1, Nrep, Dbn1, Gpr75, Cebpd, Cdkl5, Vldlr, Galr1,
Amph, Comt, Il4i1, Ubr1, Lrrn4, Phf6, Ptma, Washc4, Gripap1, Gnpat, Lrfn2, Crem, Idua, Src, Il6, Oprm1, Homer1, Gfap, Crtc1, Hdc, Il1r1, Btbd9, Man2b1, Tacr3, Gnai1,
Kcnn2, Gjd2, Spire1, Kansl1, Atp1a3, Chrnb2, Fam20c, Slc6a3, Rnf180, Jakmip1, Nsmf, Epm2a, Cpne6, Aff2, Kl, Sowaha, Slc6a8, Lynx1, Sorcs3, Ppp1r2, Ccl2, Btg1, Slc6a4, Slc18a2, Tmprss2,
Upf3b, Ntan1, Ghsr, Gsk3b, Nlgn3, Bex3, Prkab1, Dlg4, Serac1, Nlrp6, Grin2b

Exact source: MP:0002062
